# Dmel\CG12659 (uncharacterized protein)

Organism: Drosophila melanogaster
Source: TFLink, small- and large-scale evidence

Targets (7):
- CG18549 (uncharacterized protein)
- CG31998 (uncharacterized protein)
- ey (eyeless)
- Asator (asator)
- CG11076 (uncharacterized protein)
- CG31998-RA
- ATPsynbeta (ATP synthase, beta subunit)
